Organism: Homo sapiens
Source: Harmonizome dataset Pathway Commons Protein-Protein Interactions
Set type: interacting protein
Association: protein-protein associations from low-throughput or high-throughput protein-protein interaction data
Measurement: association by data aggregation

Genes (67):
ALDH3A2, ARL1, ARMC10, ATP12A, ATP5MF, CDK5RAP3, CLEC4M, CPSF6, DNAJB12, EEF1A1, FAHD1, FAM234A, FECH, FLOT2, FOLH1, H2AC13, HSPA1B, HSPA8, HSPB1, IMPDH2, INPP5D, IRAG1, IRAK2, KBTBD3, KRT10,
LAMTOR1, LMNA, LONP1, MME, MRPL44, MRPS25, MTDH, MTHFD1, MYH9, NDUFA10, NDUFA9, NDUFB4, NHERF1, NNT, NOLC1, NUCKS1, OPA1, PCNA, PDIA5, POTEH, PXN, RAP2B, RBM39, RPL30, RPS10,
RPS23, RUVBL1, RUVBL2, SACK1F, SDF4, SLC16A1, SRSF11, SSR4, TM9SF1, TMT1A, TNPO1, TUBB8, UBAC2, UTRN, VDAC2, XRCC5, ZMPSTE24

Gene list: FAAH
fatty acid amide hydrolase. This gene encodes a protein that is responsible for the hydrolysis of a number of primary and secondary fatty acid amides, including the neuromodulatory compounds anandamide and oleamide. [provided by RefSeq, Jul 2008] (NCBI Entrez Gene Database, 2166)
Link: http://www.ncbi.nlm.nih.gov/gene/2166
